Organism: Homo sapiens
Source: Enrichr library Rummagene kinases
Set type: gene sets mined from supplementary tables of open-access papers
Resource: https://rummagene.com/

Genes (11):
- APOBEC4 (apolipoprotein B mRNA editing enzyme catalytic polypeptide like 4)
- LAMC1 (laminin subunit gamma 1)
- MUC15 (mucin 15, cell surface associated)
- PDCL2 (phosducin like 2)
- SHCBP1L (SHC binding and spindle associated 1 like)
- SMG7 (SMG7 nonsense mediated mRNA decay factor)
- TMEM156 (transmembrane protein 156)
- TSEN15 (tRNA splicing endonuclease subunit 15)
- UCHL1 (ubiquitin C-terminal hydrolase L1)
- UVRAG (UV radiation resistance associated)
- ZAR1 (zygote arrest 1)

Set: PMC4395112-pone.0122797.s003.pdf-2-KIT KIT
Study: PMC4395112
